GO term: TRAMP complex
Species: Dictyostelium discoideum
Database: Gene Ontology annotations
Description: A multiprotein complex having distributive polyadenylation activity of a variety of RNA substrates including hypomodified and incorrectly folded tRNAs, pre-snRNAs, pre-snoRNAs, incorrectly spliced or processed pre-mRNAs, cryptic unstable transcripts (CUTs), pre-rRNAs and rRNA fragments released as part of rRNA processing. In S. cerevisiae, the complex consists of either Pap2 (also known as Trf4) or Trf5, Air1 or Air2, and Mtr4, and is involved in RNA 3'-end processing and in RNA surveillance and quality control.
Identifier: GO:0031499
Parent terms: is a nuclear protein-containing complex
Aspect: cellular component
Evidence codes: IBA biological aspect of ancestor

Genes annotated directly: part of, IBA (6):
- DDB_G0271832 (hypothetical protein)
- DDB_G0274847 (hypothetical protein)
- DDB_G0275633 (DEAD/DEAH box helicase)
- DDB_G0276203 (hypothetical protein)
- DDB_G0277055 (hypothetical protein)
- DDB_G0295737 (PAP/25A-associated domain-containing protein)
